Gene set: nfkbiz
Species: Homo sapiens
Database: Harmonizome dataset GeneRIF Biological Term Annotations
Description: nuclear factor of kappa light polypeptide gene enhancer in B-cells inhibitor, zeta. This gene is a member of the ankyrin-repeat family and is induced by lipopolysaccharide (LPS). The C-terminal portion of the encoded product which contains the ankyrin repeats, shares high sequence similarity with the I kappa B family of proteins. The latter are known to play a role in inflammatory responses to LPS by their interaction with NF-B proteins through ankyrin-repeat domains. Studies in mouse indicate that this gene product is one of the nuclear I kappa B proteins and an activator of IL-6 production. Two transcript variants encoding different isoforms have been found for this gene. [provided by RefSeq, Jul 2008] (NCBI Entrez Gene Database, 64332)
Set type: biological term
Association: gene-biological term associations from literature-supported statements describing functions of genes
Measurement: association by literature curation

Genes (2):
MIR124-1, NFKBIZ
